Organism: Xenopus tropicalis
Source: Xenbase phenotype annotations

Genes whose perturbation gives this phenotype (2):
- celsr1 (cadherin EGF LAG seven-pass G-type receptor 1): morpholino injection PMID:17112317
- wnt8a (Wnt family member 8A): morpholino injection PMID:17112317

Phenotype: abnormal alimentary system
Abnormality of alimentary system.
Identifier: XPO:0100152
Synonyms: abnormality of alimentary system
